Organism: Homo sapiens
Source: Enrichr library Rare Diseases AutoRIF ARCHS4 Predictions
Set type: genes associated with a disease
Resource: https://amp.pharm.mssm.edu/geneshot/

Genes (200):
TEF, CADM3, PDE4DIP, EPB41L1, TCAP, SPTBN4, KCNJ4, KIF1B, NCS1, WNK2, SYP, MYL3, KIF1C, ATP2B2, CTNNA3, ABLIM2, AC013461.1, SGCG, RBFOX1, XIRP1, PLPP7, ALPK3, CSRP3, HSPB7, KCNT1,
CTIF, CORO6, RBM24, PKD1, PNMA8B, LDB3, DIRAS2, ATP9A, PINK1, SLC6A17, MYOM3, POPDC2, ADPRHL1, CHN1, TRIM54, AKAP6, ADAM11, DIRAS1, PPP1R12B, MYOM2, SPEG, CAP2, STYXL2, LYNX1, SYNM,
FBXO40, FABP3, AK5, LMOD2, DES, SNAP91, KIF5A, DLG4, STX1B, SLC8A2, RYR2, MYO18B, UNC45B, CYP2J2, TNNC1, SLC25A23, ZBTB47, ADCY5, FITM1, SMYD1, HSPB8, BRSK1, LGI3, ACTN2, PPP2R2C,
NAPB, ACO2, PLN, CRY2, KCNC1, ATP2A2, PERM1, IDS, SRL, PPFIA4, TXLNB, NDRG4, OGDH, JPH2, TPPP, TOM1L2, CH17-472G23.4, KIAA0513, MYO18A, PPP1R3A, COX6A2, MAP4, MAOB, COBL, RPH3A,
CLCN4, SV2B, MTURN, CLIC5, CAMK2A, SNTA1, CAMK2B, RP5-1187M17.10, PACSIN1, SCAMP5, DUSP3, MYBPC3, VSNL1, SCN1B, SLC25A4, BSN, KCNA2, RAB3A, PPP1R3C, RUNDC3A, MAPT, MYH7, FHOD3, SLC22A17, ATP1A3,
LRRC2, MYOM1, FHL1, RAB6B, SYNPO, CASQ2, GABBR1, LDHD, SYN1, RIMS3, MYOZ2, SHISA4, RCAN2, DNAJB2, KLHL31, GNAO1, CKMT2, NGEF, NRAP, SNAP25, SORBS1, MFN2, SGCA, THRA, GPD1L,
SLC17A7, TMEM151B, MB, STXBP1, CPLX2, ATP1A2, NEBL, CMYA5, MAPK8IP2, HHATL, MAPRE3, MYPN, SYN2, HJV, NCDN, FXYD1, GOT1, PRKACA, DCAF6, NPY6RP, NDRG2, SYT7, DNM1, PDLIM3, TACC2,
GRIN1, NRXN2, HPCAL4, C10orf71, PFKM, SYNPO2L, MLIP, MAP1A, SLC12A5, SLC4A3, PHYHIP, FAIM2, HRC, SMPX, SMCO1, OBSCN, XIRP2, DAB2IP, PGAM2, SEPTIN5, KCNJ9, MCF2L, SPHKAP, SVIL, GABARAPL1

Gene list: Sudden Arrhythmia Death Syndrome
